# retinal macular dystrophy 4

Organism: Rattus norvegicus
Source: Rat Genome Database disease ontology annotations
Evidence codes: ISO sequence orthology

A retinal macular dystrophy characterized by late-onset macular degeneration, with multiple drusen-like deposits, macular geographic atrophy, and choroidal neovascularization that has material basis in heterozygous mutation in the CLEC3B gene on chromosome 3p21.

Genes annotated directly (1):
- Clec3b (C-type lectin domain family 3, member B): ISO from ClinVar; ISO from OMIM

Identifier: DOID:0070441
Synonyms: MCDR4
Parent terms: is a retinal macular dystrophy
